Set: dhea
Species: Homo sapiens
Database: Harmonizome dataset GeneRIF Biological Term Annotations
Set type: biological term
Association: gene-biological term associations from literature-supported statements describing functions of genes
Measurement: association by literature curation

Genes (18):
CYP7B1, AR, SULT2A1, TNF, PTP4A3, IL6, CYP17A1, HNF4A, AKT1, ESRRA, PPARGC1A, INHBB, CRHR2, LHCGR, ESR2, MC2R, AMH, CRHR1
